Organism: Mus musculus
Source: Gene Ontology annotations
Aspect: biological process
Evidence codes: IEA electronic annotation; ISO sequence orthology; ISS sequence or structural similarity

Genes annotated directly (1):
- Fgf1 (fibroblast growth factor 1): involved in, ISS; IEA; ISO

Further genes annotated to more specific terms (104):
- Gata3 (GATA binding protein 3)
- Sdc4 (syndecan 4)
- Dchs1 (dachsous cadherin related 1)
- Gdnf (glial cell line derived neurotrophic factor)
- Ctnnb1 (catenin beta 1)
- Gzf1 (GDNF-inducible zinc finger protein 1)
- Dspp (dentin sialophosphoprotein)
- Lzts2 (leucine zipper, putative tumor suppressor 2)
- Fmn1 (formin 1)
- Fgfr2 (fibroblast growth factor receptor 2)
- Dchs2 (dachsous cadherin related 2)
- Ret (ret proto-oncogene)
- Bmper (BMP-binding endothelial regulator)
- Bcl2 (B cell leukemia/lymphoma 2)
- Lhx1 (LIM homeobox protein 1)
- Vcan (versican)
- Sox9 (SRY (sex determining region Y)-box 9)
- Foxd1 (forkhead box D1)
- Pgf (placental growth factor)
- Robo2 (roundabout guidance receptor 2)
- Hoxd11 (homeobox D11)
- Smad5 (SMAD family member 5)
- Fgfr1 (fibroblast growth factor receptor 1)
- Pbx1 (pre B cell leukemia homeobox 1)
- Rara (retinoic acid receptor, alpha)
- Ptch1 (patched 1)
- Cited1 (Cbp/p300-interacting transactivator with Glu/Asp-rich carboxy-terminal domain 1)
- Mir216b (microRNA 216b)
- Hes1 (hes family bHLH transcription factor 1)
- Hs3st3b1 (heparan sulfate (glucosamine) 3-O-sulfotransferase 3B1)
- Mir217 (microRNA 217)
- Wt1 (WT1 transcription factor)
- Nog (noggin)
- Pspn (persephin)
- Bmp7 (bone morphogenetic protein 7)
- Kif26b (kinesin family member 26B)
- Hnf1b (HNF1 homeobox B)
- Spry1 (sprouty RTK signaling antagonist 1)
- Sim1 (single-minded family bHLH transcription factor 1)
- Wnt4 (WNT family member 4)
- Smad9 (SMAD family member 9)
- Agt (angiotensinogen)
- Tshz3 (teashirt zinc finger family member 3)
- Adamts16 (ADAM metallopeptidase with thrombospondin type 1 motif 16)
- Rarb (retinoic acid receptor, beta)
- Smad6 (SMAD family member 6)
- Dlg1 (discs large MAGUK scaffold protein 1)
- Shh (sonic hedgehog signaling molecule)
- Gsta3 (glutathione S-transferase, alpha 3)
- Fgf8 (fibroblast growth factor 8)
- Osr1 (odd-skipped related transcription factor 1)
- Hs2st1 (heparan sulfate 2-O-sulfotransferase 1)
- Npnt (nephronectin)
- Ctnnbip1 (catenin beta interacting protein 1)
- Pax8 (paired box 8)
- Wnt6 (WNT family member 6)
- Sfrp1 (secreted frizzled-related protein 1)
- Arg2 (arginase type II)
- Cd44 (CD44 antigen)
- Smad7 (SMAD family member 7)
- Hey1 (hairy/enhancer-of-split related with YRPW motif 1)
- Pkd2 (polycystin 2, transient receptor potential cation channel)
- Wnt11 (WNT family member 11)
- Foxj1 (forkhead box J1)
- Hoxa11 (homeobox A11)
- Hs3st3a1 (heparan sulfate (glucosamine) 3-O-sulfotransferase 3A1)
- Pax2 (paired box 2)
- Myc (Myc proto-oncogene, bHLH transcription factor)
- Smad3 (SMAD family member 3)
- Grem1 (gremlin 1, DAN family BMP antagonist)
- Bmp2 (bone morphogenetic protein 2)
- Bdnf (brain derived neurotrophic factor)
- Gli3 (GLI-Kruppel family member GLI3)
- Tmem59l (transmembrane protein 59-like)
- Foxc1 (forkhead box C1)
- Smad4 (SMAD family member 4)
- Fgf2 (fibroblast growth factor 2)
- Fat4 (FAT atypical cadherin 4)
- Mir216a (microRNA 216a)
- Smad1 (SMAD family member 1)
- Greb1l (growth regulation by estrogen in breast cancer-like)
- Cat (catalase)
- Timeless (timeless circadian clock 1)
- Lama5 (laminin, alpha 5)
- Slit2 (slit guidance ligand 2)
- Bmp4 (bone morphogenetic protein 4)
- Tgfb1 (transforming growth factor, beta 1)
- Calb1 (calbindin 1)
- Smad2 (SMAD family member 2)
- Gpc3 (glypican 3)
- Wnt1 (WNT family member 1)
- Cer1 (cerberus 1, DAN family BMP antagonist)
- Pkd1 (polycystin 1, transient receptor potential channel interacting)
- Eya1 (EYA transcriptional coactivator and phosphatase 1)
- Sall1 (spalt like transcription factor 1)
- Foxc2 (forkhead box C2)
- Crlf1 (cytokine receptor-like factor 1)
- Six1 (sine oculis-related homeobox 1)
- Tcf21 (transcription factor 21)
- Wnt9b (WNT family member 9B)
- Epcam (epithelial cell adhesion molecule)
- Ilk (integrin linked kinase)
- Gdf11 (growth differentiation factor 11)
- Tacstd2 (tumor-associated calcium signal transducer 2)

GO term: mesonephric epithelium development
The process whose specific outcome is the progression of an epithelium in the mesonephros over time, from its formation to the mature structure. An epithelium is a tissue that covers the internal or external surfaces of an anatomical structure.
Identifier: GO:0072163
Parent terms: is a kidney epithelium development; part of mesonephros development
Child terms with annotated genes: mesonephric tubule development (105)
